# BRCA1-B complex

Organism: Homo sapiens
Source: Gene Ontology annotations
Aspect: cellular component
Evidence codes: IBA biological aspect of ancestor; IPI physical interaction

A protein complex that contains the BRCA1-BARD1 heterodimer, BACH1 and TopBP1, and binds to DNA during S phase at DNA damage sites.

Genes annotated directly (4):
- BARD1 (BRCA1 associated RING domain 1): part of, IPI PMID:16391231; IBA
- BRCA1 (BRCA1 DNA repair associated): part of, IPI PMID:16391231; IBA
- BRIP1 (BRCA1 interacting DNA helicase 1): part of, IPI PMID:16391231
- TOPBP1 (DNA topoisomerase II binding protein 1): part of, IPI PMID:16391231; IBA

Identifier: GO:0070532
Parent terms: is a nuclear protein-containing complex
